Organism: Mus musculus
Source: Alliance of Genome Resources curated wild-type expression
Aspect: anatomical structure

Genes expressed here (68):
- Adgre1 (adhesion G protein-coupled receptor E1): (TS28, immunohistochemistry) PMID:39798644; (TS26, immunohistochemistry) PMID:39798644; 1 more
- Aicda (activation-induced cytidine deaminase): (TS22, RNA in situ) PMID:23920106
- Apobec2 (apolipoprotein B mRNA editing enzyme, catalytic polypeptide 2): (TS22, RNA in situ) PMID:23920106
- Apobec3 (apolipoprotein B mRNA editing enzyme, catalytic polypeptide 3): (TS22, RNA in situ) PMID:23920106
- Aqp3 (aquaporin 3): (TS22, RT-PCR) PMID:39798644
- Ar (androgen receptor): (TS26, immunohistochemistry) PMID:11735006; (TS27, immunohistochemistry) PMID:16945680
- Arg1 (arginase, liver): (TS22, immunohistochemistry) PMID:39798644; (TS24, immunohistochemistry) PMID:39798644
- Bcl2 (B cell leukemia/lymphoma 2): (TS22, immunohistochemistry) PMID:39798644; (TS24, immunohistochemistry) PMID:39798644; 1 more
- Cdh1 (cadherin 1): (TS28, immunohistochemistry) PMID:39798644; (TS21, immunohistochemistry) PMID:31883643; 2 more
- Chd2 (chromodomain helicase DNA binding protein 2): (TS22, RNA in situ) PMID:23920106
- Cx3cl1 (C-X3-C motif chemokine ligand 1): (TS22, RNA in situ) PMID:39798644; (TS24, RNA in situ) PMID:39798644; 2 more
- Cxcl14 (C-X-C motif chemokine ligand 14): (TS24, RT-PCR) PMID:39798644
- Cxcl15 (C-X-C motif chemokine ligand 15): (TS24, RT-PCR) PMID:39798644
- Cxcl16 (C-X-C motif chemokine ligand 16): (TS24, RT-PCR) PMID:39798644
- Cyp2f2 (cytochrome P450, family 2, subfamily f, polypeptide 2): (TS24, RT-PCR) PMID:39798644
- Dnmt1 (DNA methyltransferase 1): (TS25, RNA in situ) PMID:23920106
- Dnmt3a (DNA methyltransferase 3A): (TS25, RNA in situ) PMID:23920106
- Dnmt3b (DNA methyltransferase 3B): (TS25, RNA in situ) PMID:23920106
- Efnb2 (ephrin B2): (TS27, immunohistochemistry) PMID:41398470; (TS25, immunohistochemistry) PMID:41398470; 1 more
- Elf4 (E74 like ETS transcription factor 4): (TS23, RNA in situ)
- Esr2 (estrogen receptor 2 (beta)): (TS24, RT-PCR) PMID:39798644
- Eya2 (EYA transcriptional coactivator and phosphatase 2): (TS24, RT-PCR) PMID:39798644
- Gata2 (GATA binding protein 2): (TS24, immunohistochemistry) PMID:39798644; (TS21, immunohistochemistry) PMID:39798644; 1 more
- Gata3 (GATA binding protein 3): (TS24, immunohistochemistry) PMID:39798644; (TS21, immunohistochemistry) PMID:39798644; 1 more
- Hdac1 (histone deacetylase 1): (TS28, RNA in situ) PMID:26283270; (TS25, RNA in situ) PMID:26283270
- Hoxd13 (homeobox D13): (TS27, RNA in situ) PMID:7490883
- Hr (Hr, lysine demethylase and nuclear receptor corepressor): (TS26, RNA in situ) PMID:10536052; (TS24, RNA in situ) PMID:10536052
- Igsf8 (immunoglobulin superfamily, member 8): (TS25, RNA in situ) PMID:12595239
- Irs4 (insulin receptor substrate 4): (TS21, RNA in situ) PMID:20510229
- Irx1 (Iroquois homeobox 1): (TS22, RT-PCR) PMID:39798644
- Irx2 (Iroquois homeobox 2): (TS22, RT-PCR) PMID:39798644
- Isl1 (ISL1 transcription factor, LIM/homeodomain): (TS23, immunohistochemistry) PMID:31558700; (TS26, immunohistochemistry) PMID:31558700
- Klf4 (Kruppel-like transcription factor 4 (gut)): (TS21, immunohistochemistry) PMID:39798644
- Klk10 (kallikrein related-peptidase 10): (TS24, RT-PCR) PMID:39798644
- Krt14 (keratin 14): (TS23, immunohistochemistry) PMID:21905163
- Krt17 (keratin 17): (TS24, RT-PCR) PMID:39798644
- Krt4 (keratin 4): (TS23, immunohistochemistry) PMID:39798644; (TS24, immunohistochemistry) PMID:39798644; 1 more
- Krt5 (keratin 5): (TS26, immunohistochemistry) PMID:39798644; (TS24, immunohistochemistry) PMID:39798644
- Krt8 (keratin 8): (TS23, RNA in situ) PMID:21267068
- Leat1 (lncRNA Efnb2 associated transcript 1): (TS24, RNA in situ) PMID:41398470
- Lgals3 (lectin, galactose binding, soluble 3): (TS24, immunohistochemistry) PMID:39798644
- Lgr5 (leucine rich repeat containing G protein coupled receptor 5): (TS22, RT-PCR) PMID:39798644
- Ltbp2 (latent transforming growth factor beta binding protein 2): (TS24, RT-PCR) PMID:39798644
- M6pr (mannose-6-phosphate receptor, cation dependent): (TS25, RNA in situ) PMID:1319896
- Maz (MYC-associated zinc finger protein (purine-binding transcription factor)): (TS24, RNA in situ) PMID:29432158
- Mbd2 (methyl-CpG binding domain protein 2): (TS22, RNA in situ) PMID:23920106; (TS28, RNA in situ) PMID:23920106
- Mbd4 (methyl-CpG binding domain protein 4): (TS22, RNA in situ) PMID:23920106
- Mlh1 (mutL homolog 1): (TS22, RNA in situ) PMID:23920106; (TS25, RNA in situ) PMID:23920106; 1 more
- Mmp7 (matrix metallopeptidase 7): (TS24, RT-PCR) PMID:39798644
- Msh2 (mutS homolog 2): (TS28, RNA in situ) PMID:23920106; (TS22, RNA in situ) PMID:23920106; 1 more
- Pax9 (paired box 9): (TS22, RT-PCR) PMID:39798644
- Pde11a (phosphodiesterase 11A): (TS28, immunohistochemistry) PMID:33127481
- Pitrm1 (pitrilysin metallepetidase 1): (TS22, RNA in situ) PMID:19877269
- Pms2 (PMS1 homolog2, mismatch repair system component): (TS25, RNA in situ) PMID:23920106; (TS28, RNA in situ) PMID:23920106; 1 more
- Ppp1r12a (protein phosphatase 1, regulatory subunit 12A): (TS21, immunohistochemistry) PMID:31883643; (TS22, immunohistochemistry) PMID:31883643
- Psca (prostate stem cell antigen): (TS24, RT-PCR) PMID:39798644
- Shh (sonic hedgehog signaling molecule): (TS21, RNA in situ) PMID:32645357
- Smug1 (single-strand selective monofunctional uracil DNA glycosylase): (TS22, RNA in situ) PMID:23920106
- Sox11 (SRY (sex determining region Y)-box 11): (TS24, RNA in situ) PMID:39798644
- Sox2 (SRY (sex determining region Y)-box 2): (TS23, RNA in situ) PMID:22988430
- Tdg (thymine DNA glycosylase): (TS22, RNA in situ) PMID:23920106
- Tet2 (tet methylcytosine dioxygenase 2): (TS22, RNA in situ) PMID:23920106
- Tet3 (tet methylcytosine dioxygenase 3): (TS22, RNA in situ) PMID:23920106
- Ung (uracil DNA glycosylase): (TS22, RNA in situ) PMID:23920106
- Upk1a (uroplakin 1A): (TS24, RT-PCR) PMID:39798644
- Uri1 (URI1, prefoldin-like chaperone): (TS23, immunohistochemistry) PMID:9878255
- Vim (vimentin): (TS24, RT-PCR) PMID:39798644
- Wnt6 (WNT family member 6): (TS22, RT-PCR) PMID:39798644

Further genes annotated to more specific terms (69):
Ripk4, Cebpa, Rtn2, Efna1, Scel, Ndrg2, Tspan12, Krt6a, Dsc3, Cldn7, Dbndd2, Ano9, Bmp7, Pgr, Pitx2, Clca1, Smoc2, Dlx1, Elf3, Wnt5a, Wnt4, Anxa8, Foxa2, Wnt7a, Krt19,
Usf1, Apcdd1, Upk3a, Lhx4, Esr1, Satb1, Msx2, Tbc1d8, Gucy1a1, Dlx6os3, Nfib, Krt15, Dsg2, Sox7, Six6, Atp1b1, Bnipl, Kcnk1, Grid2, Rtn4, Meis1, Col17a1, Slc14a1, Osr1, Cyp3a41a,
Sostdc1, Igfbp2, 4933438K21Rik, Ttr, Tfap2c, Nr3c1, Fgf8, Mrps17, Cldn6, Dmd, Mki67, Foxa1, Tjp2, Entpd3, Cmklr2, Cpm, Gja1, Dgkk, Hoxb13

Structure: urethra epithelium
Identifier: EMAPA:35896
Parent terms: part of urethra
Child terms with annotated genes: distal urethral epithelium (73); proximal urethral epithelium (37)
